conjunctival disease
Homo sapiens, Harmonizome dataset DISEASES Text-mining Gene-Disease Association Evidence Scores

Set type: disease
Association: gene-disease associations from automated text-mining of biomedical literature
Measurement: association by text-mining

Genes (353):
HRH1, PLG, DNASE1L1, CD79A, RNASE3, PTGER3, CCL11, BPIFA2, LYZ, HSPG2, CD4, PHB2, TNFRSF1A, ALB, MRAP, MS4A2, LAX1, EIF3K, CMA1, GLYATL1, NLRP3, NBPF1, ICAM1, CRP, LTF,
IL4, SOCS5, PFN4, DCXR, TSPO, PFN1, PTGDS, PFN2, FCSK, ARSI, SLC5A8, CCR3, IL1B, BTD, GPR135, CHIA, IL1RN, LAMB4, IGHE, MXD3, TNF, GPR32, SHE, OCA2, REV3L,
AGFG2, PLEK2, TSLP, FLNA, LSM4, EPX, HLA-C, RNASE2, PLA2G2A, VCAM1, PDC, TMEM51, WDR13, TNFSF4, C3, ALPG, ALPP, ALPL, SRCIN1, NVL, SLC5A5, PITX1, DOCK11, HVCN1, STAT6,
SLPI, TNFRSF1B, FCGR1BP, PIK3C2A, TTR, TLR3, SAA2, IL6, MMP9, CD68, MUC16, CXCL11, PRAMEF10, TLR5, CD40, SH3PXD2B, SUMF2, PRTN3, CRLF2, KIR2DL4, F2RL1, CATSPER1, SOCS3, SAG, PDCL,
XPO4, COL17A1, TF, IL13, CAV2, MUC5B, MEGF6, NFKBIZ, IFI44L, PTGDR2, TAC1, GJB6, RP2, CNOT1, IL33, CUL4B, PTAFR, ENSA, PLGLB1, CERK, ZFP36, SAA1, IFNB1, TGM2, SUCLG1,
YBX2, MPO, CCR2, H1-1, MMP3, SEMA7A, TMPRSS13, PRKCG, GGCT, PLA2G10, GJB4, SART1, CADM1, PRSS21, CCL17, PTGER4, CXCL10, TIMELESS, AFF1, NR3C1, IL5, PKD2L1, CCR5, CXCL8, CISH,
PCP2, PTGDR, TGM1, IL10, AFF2, IL1A, CTBP1, LCN1, NR0B1, RENBP, CCNA2, GPR148, TIMP2, CSF2, CCL13, GOT2, CCNE1, GAPDH, DSG3, TRIM47, CASP14, CASP5, ITGAM, BTLA, EDA,
SH2D3A, AADACL3, NBPF8, SERPINB8, PRDX5, APOLD1, ITGA4, BCAM, CD22, CKAP5, MUC4, HLA-B, ADA, CXCL9, HLA-DMA, DOCK8, CCL5, WDFY2, PTPRJ, ADAM10, GOT1, POLK, RAG1, SRRM1, FPR1,
MED28, HES2, SCP2, ACAP3, KCNK2, FGF2, HTRA3, TLR2, TYR, CCL15, OR6B2, GCNT2, FTL, FTH1, ACVR1, DHX9, CLTC, DCLRE1C, OR10T2, FH, ACVRL1, IL6R, MC1R, CYP2B6, GPI,
ACE2, RHO, APPL1, NELFCD, CD55, IL2RA, CA6, NDUFS2, RBP1, LCAT, CCL25, MYD88, FOXP3, ANXA1, CST4, CENPB, PLCH2, CHRM3, CYP2E1, SIX3, PTER, SOCS2, PRDX6, TXNL4B, TNC,
NMT1, HBB, STYK1, BMP6, C5AR1, SP6, XPA, PAX6, HAND1, PCNA, IRF5, TOP3A, CD1D, IL33R, PER1, SERPINA7, RNGTT, PRDM16, RELA, NGF, FBLN5, MMP1, LDHAL6B, GADD45B, KRT15,
JAK3, DLL4, SERPINB1, SH2D1A, MCF2, CLU, SACS, FLG, CCR4, MPIG6B, CCR7, KCNAB2, ICAM2, CYSLTR2, JAG2, MIXL1, LRP5, KMT2A, TNFSF9, WARS1, TLR4, CD70, TBXA2R, CRB1, PRDX1,
TLR7, BAG1, GAN, FCER2, CHD7, IGF2, EDNRB, NBPF10, PLAU, PRRC2A, CCL19, ERCC2, IGFBP3, CALR, CSN1S1, S100A4, PSEN2, S100A8, CYP1A1, TIMP1, PNMA2, ACE, LDLR, FYN, GGT2P,
CTSG, POMC, MMP2, COL7A1, MUC1, CSF3, FN1, ITGAL, PTPRC, MMP8, GSTP1, B2M, ATM, IGF1, ACP3, TP53, ICAM3, CTSS, GGT1, SCGB1A1, SDCBP, TADA1, LCK, TNFSF13B, BCOR,
KRT3, LYVE1, RSPO1
